WFDC5 (Homo sapiens): relations recorded in curated interaction databases

WFDC5 interacts with ASPH (IntAct/BioGRID) [PMID 32296183]; BRK1 (IntAct) [PMID 32814053]; COL8A1 (IntAct/BioGRID) [PMID 32296183]; KLHL38 (IntAct/BioGRID) [PMID 32296183]; MEOX2 (BioGRID) [PMID 32296183]; PDS5A (BioGRID) [PMID 17112726]; PDS5B (BioGRID) [PMID 17112726]; RAD21 (BioGRID) [PMID 17112726]; SGTA (IntAct/BioGRID) [PMID 32296183]; SMC1A (BioGRID) [PMID 17112726]; SMC3 (BioGRID) [PMID 19906707]; STAG1 (BioGRID) [PMID 17112726]; STAG2 (BioGRID) [PMID 17112726].